microRNA set: GGGUCUU
Species: Rattus norvegicus
Database: miEAA, miRBase Seed family mature

microRNAs (1):
rno-miR-193a-5p
